GO term: negative regulation of small GTPase mediated signal transduction
Species: Dictyostelium discoideum
Database: Gene Ontology annotations
Description: Any process that stops, prevents, or reduces the frequency, rate or extent of small GTPase mediated signal transduction.
Identifier: GO:0051058
Synonyms: down regulation of small GTPase mediated signal transduction; down-regulation of small GTPase mediated signal transduction; downregulation of small GTPase mediated signal transduction; negative regulation of small GTPase-mediated signal transduction
Parent terms: is a regulation of small GTPase mediated signal transduction; is a negative regulation of intracellular signal transduction
Regulates: negatively regulates small GTPase-mediated signal transduction
Child terms with annotated genes: negative regulation of Ras protein signal transduction (12)
Aspect: biological process
Evidence codes: IBA biological aspect of ancestor

Genes annotated directly (1):
- gacG (RhoGAP domain-containing protein): involved in, IBA

Further genes annotated to more specific terms (12):
pkgB DDB_G0282055 cnrN pdeD DDB_G0288977 aprA Dd5P4 pkbA pten ngap piaA DDB_G0293044
